Disease: autosomal dominant mutilating palmoplantar keratoderma with periorificial keratotic plaques
Species: Xenopus laevis
Database: Alliance of Genome Resources disease annotations
Description: A mutilating palmoplantar keratoderma with periorificial keratotic plaques that has material basis in heterozygous mutation in the TRPV3 gene on chromosome 17p13.2.
Identifier: DOID:0112013
Synonyms: autosomal dominant Olmsted syndrome; mutilating palmoplantar keratoderma with periorificial keratotic plaques 1; OLMS1; Olmsted syndrome 1; PPKM1
Parent terms: is a autosomal dominant disease; is a mutilating palmoplantar keratoderma with periorificial keratotic plaques
Evidence codes: IEA electronic annotation

Associated genes (2):
- trpv3.L (transient receptor potential cation channel, subfamily V, member 3 L homeolog): implicated via orthology, IEA based on TRPV3 (Hsa)
- trpv3.S (transient receptor potential cation channel, subfamily V, member 3 S homeolog): implicated via orthology, IEA based on TRPV3 (Hsa)
